# Abnormal Visceral Endoderm Morphology MP:0011186

Organism: Mus musculus
Source: Enrichr library MGI Mammalian Phenotype Level 4 2024
Set type: genes associated with a phenotype
Resource: http://www.informatics.jax.org/

Genes (48):
Dab2, Rab7, Hnf1b, Bmpr1a, Pikfyve, Pofut2, Pknox1, Smad2, Gata6, Brca1, Mesd, Smad4, Dhx9, Acvr1, Dad1, Acvr1b, Lamtor1, Amot, Itgb1, Arc, Ctsl, Arf4, Txnrd1, Rbm14, Mapk1,
Nr5a2, Nodal, Lama1, Nf2, Htt, Dld, Smad1, Rybp, Borcs6, Frs2, Pik3c3, Exosc1, Cripto, Zfr, Tsg101, Enpp2, Myh9, Bptf, Cubn, Cenpu, Adamts9, Serpinb5, Fosl1
